# PMC5417569 F6

Organism: Homo sapiens
Source: Enrichr library PFOCR Pathways 2023
Set type: genes read from a pathway figure of a published paper
Resource: https://pfocr.wikipathways.org/

Genes (15):
BMPR2, FST, IFNG, LTBP1, NODAL, PITX2, RBX1, RBX1-PS, SMAD2, SMAD3, SMAD4, SMAD6, SMAD7, SP1, TNF

Study: PMC5417569
